delta-catenin binding
Rattus norvegicus, Gene Ontology annotations

Binding to the delta subunit of the catenin complex.

Identifier: GO:0070097
Parent terms: is a protein binding
Aspect: molecular function
Evidence codes: IDA direct assay; IEA electronic annotation; IPI physical interaction; ISO sequence orthology

Genes annotated directly (6):
- Dact2 (dishevelled-binding antagonist of beta-catenin 2): enables, IEA; ISO
- Ptprj (protein tyrosine phosphatase, receptor type, J): enables, IEA; ISO
- Dact3 (dishevelled-binding antagonist of beta-catenin 3): enables, IEA; ISO
- Abl1 (ABL proto-oncogene 1, non-receptor tyrosine kinase): enables, IDA PMID:11891774
- Ctnnb1 (catenin beta 1): enables, IPI with Ctnnd1 PMID:12960056
- Cttn (cortactin): enables, IDA PMID:12835311

Genes annotated directly: enables, ISO (7):
Plekha7, Plpp3, Ccdc85b, Cdh24, Cdh26, Dact1, Ptprt
